Gene set: TG(22:4(7Z,10Z,13Z,16Z)/20:3(5Z,8Z,11Z)/22:5(7Z,10Z,13Z,16Z,19Z))
Species: Homo sapiens
Database: Harmonizome dataset HMDB Metabolites of Enzymes
Link: http://www.hmdb.ca/metabolites/HMDB54754
Set type: metabolite
Association: protein-metabolite associations by manual literature curation
Measurement: association by literature curation

Genes (34):
- CETP (cholesteryl ester transfer protein)
- CEL (carboxyl ester lipase)
- LIPF (lipase F, gastric type)
- DGAT1 (diacylglycerol O-acyltransferase 1)
- MOGAT1 (monoacylglycerol O-acyltransferase 1)
- LPL (lipoprotein lipase)
- CPT1B (carnitine palmitoyltransferase 1B)
- APOE (apolipoprotein E)
- MOGAT3 (monoacylglycerol O-acyltransferase 3)
- APOC3 (apolipoprotein C3)
- PNLIPRP2 (pancreatic lipase related protein 2 (gene/pseudogene))
- DGAT2 (diacylglycerol O-acyltransferase 2)
- APOA1 (apolipoprotein A1)
- MGLL (monoglyceride lipase)
- LIPC (lipase C, hepatic type)
- MTTP (microsomal triglyceride transfer protein)
- CES1 (carboxylesterase 1)
- MOGAT2 (monoacylglycerol O-acyltransferase 2)
- PNPLA3 (patatin like domain 3, 1-acylglycerol-3-phosphate O-acyltransferase)
- PLB1 (phospholipase B1)
- APOB (apolipoprotein B)
- CD36 (CD36 molecule (CD36 blood group))
- LIPA (lipase A, lysosomal acid type)
- P4HB (prolyl 4-hydroxylase subunit beta)
- LIPG (lipase G, endothelial type)
- PNLIP (pancreatic lipase)
- APOA4 (apolipoprotein A4)
- LIPE (lipase E, hormone sensitive type)
- SLC27A1 (solute carrier family 27 member 1)
- CPT1A (carnitine palmitoyltransferase 1A)
- CPT2 (carnitine palmitoyltransferase 2)
- APOA5 (apolipoprotein A5)
- PNLIPRP1 (pancreatic lipase related protein 1)
- PNPLA4 (patatin like domain 4, phospholipase and triacylglycerol lipase)
